CHEMBL31815
Homo sapiens, DSigDB

Evidence: ChEMBL activity

Targets (1):
- EGFR (epidermal growth factor receptor)
